ARASERTACONAZOLE
Homo sapiens, Probes & Drugs

Targets (6):
- CYP2D6 (cytochrome P450 family 2 subfamily D member 6 (gene/pseudogene)): biochemical pActivity 5.3
- CYP1A2 (cytochrome P450 family 1 subfamily A member 2): biochemical pActivity 5.2
- CYP2C9 (cytochrome P450 family 2 subfamily C member 9): biochemical pActivity 6.5
- LMNA (lamin A/C): biochemical pActivity 5.4
- CYP2C19 (cytochrome P450 family 2 subfamily C member 19): biochemical pActivity 6.6
- CYP3A4 (cytochrome P450 family 3 subfamily A member 4): biochemical pActivity 6.1
